# abnormality of methionine metabolism

Organism: Homo sapiens
Source: Harmonizome dataset HPO Gene-Disease Associations
Set type: phenotype
Association: gene-phenotype associations by mapping disease genes to disease phenotypes
Measurement: association by data aggregation

An abnormality of methionine metabolic process. (Human Phenotype Ontology, HP_0010901)

Genes (13):
SKIC3 ABCD4 MAT1A ADK MTRR MTR SLC25A13 LMBRD1 MMACHC FAH AHCY GNMT MMADHC

Link: http://compbio.charite.de/hpoweb/showterm?id=HP:0010901
